Organism: Homo sapiens
Source: Gene Ontology annotations
Aspect: biological process
Evidence codes: IEA electronic annotation; ISS sequence or structural similarity

Genes annotated directly (3):
- SLC2A1 (solute carrier family 2 member 1): involved in, IEA
- SLC5A1 (solute carrier family 5 member 1): involved in, ISS
- SLC5A3 (solute carrier family 5 member 3): involved in, ISS

GO term: fucose transmembrane transport
The process in which fucose is transported across a lipid bilayer, from one side of a membrane to the other. Fucose is 6-deoxygalactose and has two enantiomers, D-fucose and L-fucose.
Identifier: GO:0015756
Parent terms: is a hexose transmembrane transport
